# SRP-dependent Cotranslational Protein Targeting To Membrane R-HSA-1799339

Organism: Homo sapiens
Source: Enrichr library Reactome 2022
Set type: genes taking part in a curated pathway
Resource: https://reactome.org/download-data

Genes (108):
SPCS2, RPS7, RPL36, RPS23, RPL26L1, FAU, SRP68, RPL8, RPL18A, RPL35, RPLP0, RPL22L1, RPL21, RPS3A, RPS3, RPLP1, RPL30, RPS5, RPS10, RPL31, RPL26, RPL6, RPS25, RPL36AL, RPS24,
RPL3L, SEC61A2, RPL22, RPL39, RPS15A, RPL34, RPS29, RPL37A, RPL13A, RPL5, RPL12, RPS15, RPN2, SRP19, RPL9, RPS27L, RPL19, RPS21, RPL7A, RPL41, RPL15, SEC61A1, RPL7, RPL29, RPS8,
RPS12, SSR1, SPCS1, MRPL13, RPS17, RPL32, DDOST, RSL24D1, RPL4, RPS6, RPS20, RPL18, RPL23, RPS27, RPS2, TRAM1, SRPRB, SPCS3, RPN1, RPSA, RPL14, SEC11C, SEC61B, RPL38, RPL27,
RPL10L, SSR2, RPS11, RPS4X, RPL3, RPL36A, RPL23A, SEC61G, RPS28, SRP54, UBA52, SSR4, RPL28, RPL10A, SSR3, RPS19, RPS4Y1, SRP72, RPL35A, SRPRA, RPLP2, RPS9, RPL11, SRP14, RPL39L,
RPS16, RPS14, RPL27A, SEC11A, RPS27A, RPS4Y2, RPL37, RPS13
